Vaccinia virus Copenhagen: curated Gene Ontology annotations
Source: UniProt-GOA
Evidence codes: EXP inferred from experiment; IDA direct assay; IPI physical interaction; ISS sequence or structural similarity

adhesion of symbiont to host cell surface via host membrane carbohydrate (biological process, GO:0141024)
- OPG105 (Cell surface-binding protein OPG105): involved in, EXP PMID:10482629

symbiont-mediated suppression of host NF-kappaB cascade (biological process, GO:0085034)
- A49R (Protein A49): involved in, IDA PMID:23468625

symbiont-mediated suppression of host apoptosis (biological process, GO:0033668)
- OPG065 (RNA-binding protein OPG065): involved in, ISS

symbiont-mediated suppression of host type I interferon-mediated signaling pathway (biological process, GO:0039502)
- OPG065: involved in, ISS

viral DNA genome replication (biological process, GO:0039693)
- OPG148 (DNA polymerase processivity factor component OPG148): involved in, IDA PMID:16326701
- OPG116 (Uracil-DNA glycosylase): involved in, IDA PMID:16326701

extracellular region (cellular component, GO:0005576)
- OPG193 (Soluble interferon gamma receptor OPG193): located in, ISS
- OPG019 (Pro-vaccinia growth factor): located in, ISS
- OPG038 (Early protein OPG038): located in, ISS
- OPG204 (Soluble interferon alpha/beta receptor OPG204): located in, ISS
- OPG170 (Protein OPG170): located in, ISS

host cell Golgi apparatus (cellular component, GO:0044177)
- OPG162 (Protein OPG162): located in, ISS

host cell cytoplasm (cellular component, GO:0030430)
- OPG088 (Glutaredoxin-2): located in, ISS
- OPG044 (Protein K7): located in, ISS
- KBTB1 (Kelch repeat and BTB domain-containing protein 1): located in, ISS
- OPG117 (Uncoating factor OPG117): located in, ISS
- OPG066 (DNA-directed RNA polymerase 30 kDa polypeptide): located in, ISS
- OPG039 (Interferon antagonist OPG040): located in, ISS
- OPG142 (Core protein OPG142): located in, ISS
- OPG069 (Protein OPG069): located in, EXP PMID:9188589
- OPG091 (Protein OPG091): located in, ISS
- OPG146 (Protein OPG146): located in, ISS
- OPG037 (Inhibitor of Apoptosis OPG037): located in, ISS
- OPG098 (Core protein VP8): located in, ISS
- OPG079 (Protein OPG079): located in, ISS
- OPG132 (Virion morphogenesis protein OPG132): located in, ISS
- OPG097 (Protein OPG097): located in, ISS
- OPG112 (Late protein OPG112): located in, ISS
- A49R: located in, IDA PMID:23468625
- OPG137 (Protein OPG137): located in, ISS
- OPG135 (Virion membrane protein OPG135): located in, ISS
- OPG208 (Serine proteinase inhibitor 1): located in, ISS
- OPG045 (Apoptosis regulator OPG045): located in, ISS
- OPG070 (Protein OPG070): located in, ISS
- OPG068 (Protein OPG068): located in, ISS
- OPG106 (Dual specificity protein phosphatase OPG106): located in, ISS
- OPG110 (Late transcription elongation factor OPG110): located in, ISS
- OPG072 (Probable FAD-linked sulfhydryl oxidase OPG072): located in, ISS
- OPG031 (Protein C4): located in, ISS
- OPG175 (Cu-Zn superoxide dismutase-like protein OPG175): located in, ISS
- OPG067 (Protein OPG067): located in, ISS
- OPG100 (Virion assembly protein OPG100): located in, ISS
- OPG180 (DNA ligase): located in, ISS
- OPG096 (Protein OPG096): located in, ISS
- OPG187 (B1 kinase): located in, ISS

host cell endoplasmic reticulum (cellular component, GO:0044165)
- OPG038: located in, ISS
- OPG054 (Serine/threonine-protein kinase 2): located in, ISS
- OPG192 (Protein OPG192): located in, ISS

host cell endoplasmic reticulum membrane (cellular component, GO:0044167)
- OPG070: located in, ISS
- OPG107 (Protein H2): located in, ISS
- OPG057 (Envelope phospholipase OPG057): located in, ISS
- OPG096: located in, ISS

host cell endoplasmic reticulum-Golgi intermediate compartment (cellular component, GO:0044172)
- OPG054: located in, ISS

host cell endoplasmic reticulum-Golgi intermediate compartment membrane (cellular component, GO:0044173)
- OPG130 (39kDa core protein OPG130): located in, ISS

host cell endosome (cellular component, GO:0044174)
- OPG163 (Protein OPG163): located in, ISS
- OPG056 (Protein OPG056): located in, ISS

host cell membrane (cellular component, GO:0033644)
- OPG172 (Protein A43): located in, ISS
- OPG185 (Protein OPG185): located in, ISS
- OPG166 (Protein OPG166): located in, ISS
- OPG019: located in, ISS
- OPG112: located in, ISS
- OPG161 (Protein OPG161): located in, ISS

host cell mitochondrial outer membrane (cellular component, GO:0044193)
- OPG045: located in, ISS

host cell mitochondrion (cellular component, GO:0033650)
- OPG122 (mRNA-decapping protein OPG122): located in, ISS

host cell nucleus (cellular component, GO:0042025)
- OPG036 (Protein OPG036): located in, ISS
- OPG039: located in, ISS
- OPG146: located in, ISS
- A49R: located in, IDA PMID:23468625
- OPG198 (Pseudokinase OPG198): located in, ISS
- OPG031: located in, ISS
- OPG067: located in, ISS

host cell plasma membrane (cellular component, GO:0020002)
- OPG164 (Protein OPG164): located in, ISS
- OPG049 (Protein OPG049): located in, ISS

host cell surface (cellular component, GO:0044228)
- OPG172: located in, ISS

membrane (cellular component, GO:0016020)
- OPG125 (Scaffold protein OPG125): located in, ISS

viral membrane (cellular component, GO:0036338)
- OPG057: located in, ISS

virion membrane (cellular component, GO:0055036)
- OPG185: located in, ISS
- OPG099 (Entry-fusion complex associated protein OPG095): located in, ISS
- OPG140 (Virion membrane protein OPG140): located in, ISS
- OPG144 (Virion membrane protein OPG144 precursor): located in, ISS
- OPG081 (Protein OPG081): located in, ISS
- OPG108 (Envelope protein H3): located in, ISS
- OPG104 (Protein OPG104): located in, ISS
- OPG139 (Virion membrane protein OPG139): located in, ISS
- OPG078 (Protein OPG078): located in, ISS
- OPG162: located in, ISS
- OPG135: located in, ISS
- OPG161: located in, ISS
- OPG141 (Virion membrane protein OPG141): located in, ISS
- OPG086 (Entry-fusion complex protein OPG086): located in, ISS
- OPG155 (Envelope protein OPG155): located in, ISS
- OPG094 (Entry-fusion complex protein OPG094): located in, ISS
- OPG107: located in, ISS
- OPG072: located in, ISS
- OPG147 (Virion membrane protein OPG147): located in, ISS
- OPG190 (Protein OPG190): located in, ISS
- OPG105: located in, ISS
- OPG057: located in, ISS
- OPG143 (Virion membrane protein OPG143): located in, ISS
- OPG053 (EFC-associated protein OPG053): located in, ISS
- OPG056: located in, ISS
- OPG096: located in, ISS
- OPG076 (Entry-fusion complex protein OPG076): located in, ISS

3-beta-hydroxy-Delta5-steroid dehydrogenase (NAD+) activity (molecular function, GO:0003854)
- OPG174 (3 beta-hydroxysteroid dehydrogenase/Delta 5-->4-isomerase): enables, ISS

5'-3' RNA polymerase activity (molecular function, GO:0034062)
- OPG151 (DNA-directed RNA polymerase 133 kDa polypeptide): enables, ISS
- OPG119 (DNA-directed RNA polymerase 18 kDa subunit): enables, ISS
- OPG105: enables, ISS
- OPG103 (DNA-directed RNA polymerase 22 kDa subunit): enables, ISS
- OPG156 (DNA-directed RNA polymerase 35 kDa subunit): enables, ISS

ATP hydrolysis activity (molecular function, GO:0016887)
- OPG084 (RNA helicase NPH-II): enables, ISS

D-type glycerophospholipase activity (molecular function, GO:0004630)
- OPG057: enables, ISS

DNA binding (molecular function, GO:0003677)
- OPG118 (Early transcription factor 70 kDa subunit): enables, ISS

DNA polymerase activity (molecular function, GO:0034061)
- OPG071 (DNA polymerase): enables, ISS

dTMP kinase activity (molecular function, GO:0004798)
- OPG178 (Thymidylate kinase): enables, ISS

dUTP diphosphatase activity (molecular function, GO:0004170)
- OPG046 (Deoxyuridine 5'-triphosphate nucleotidohydrolase): enables, ISS

double-stranded RNA binding (molecular function, GO:0003725)
- OPG065: enables, ISS

mRNA 5'-triphosphate monophosphatase activity (molecular function, GO:0140818)
- OPG113 (mRNA-capping enzyme catalytic subunit): enables, ISS

methyltransferase cap1 activity (molecular function, GO:0004483)
- OPG102 (Cap-specific mRNA (nucleoside-2'-O-)-methyltransferase): enables, ISS

poly(A) RNA polymerase activity (molecular function, GO:1990817)
- OPG063 (Poly(A) polymerase catalytic subunit): enables, ISS

protein binding (molecular function, GO:0005515)
- OPG044: enables, IPI with UniProtKB:O00571 PMID:18636090; enables, IPI with UniProtKB:O43187 PMID:18636090
- OPG127 (Viral late gene transcription factor 3): enables, IPI with UniProtKB:P07242 PMID:15518812; enables, IPI with UniProtKB:P68613 PMID:15518812; enables, IPI with UniProtKB:P98179 PMID:15518812
- OPG148: enables, IPI with UniProtKB:P20536 PMID:16326701
- OPG041 (Protein K3): enables, IPI with UniProtKB:P19525 PMID:18971339; enables, IPI with UniProtKB:P19525 PMID:9431994
- OPG116: enables, IPI with UniProtKB:P20995 PMID:16326701

protein serine kinase activity (molecular function, GO:0106310)
- OPG187: enables, ISS

protein serine/threonine phosphatase activity (molecular function, GO:0004722)
- OPG106: enables, ISS

protein tyrosine phosphatase activity (molecular function, GO:0004725)
- OPG106: enables, ISS

ribonucleoside triphosphate phosphatase activity (molecular function, GO:0017111)
- OPG123 (Nucleoside triphosphatase I): enables, ISS

ribonucleoside-diphosphate reductase activity, thioredoxin disulfide as acceptor (molecular function, GO:0004748)
- OPG080 (Ribonucleoside-diphosphate reductase large subunit): enables, ISS

steroid Delta-isomerase activity (molecular function, GO:0004769)
- OPG174: enables, ISS

thiol oxidase activity (molecular function, GO:0016972)
- OPG072: enables, ISS

thymidine kinase activity (molecular function, GO:0004797)
- OPG101 (Thymidine kinase): enables, ISS

uracil DNA N-glycosylase activity (molecular function, GO:0004844)
- OPG116: enables, EXP PMID:26045555
